negative regulation of MAPK cascade (GO:0043409)
Caenorhabditis elegans, WormEnrichr library GO Biological Process 2018

Set type: genes annotated to a Gene Ontology biological process

Genes (11):
egrh-1, gap-3, gck-1, inx-19, kin-18, lip-1, nsy-4, puf-8, riok-1, rpm-1, stam-1
